# adult-onset myofibrillar myopathy 2A

Organism: Drosophila melanogaster
Source: Alliance of Genome Resources disease annotations
Evidence codes: IEA electronic annotation

A myofibrillar myopathy that has material basis in heterozygous mutation in the alpha-B-crystallin gene on chromosome 11q23.

Associated genes (8):
- CG13133 (uncharacterized protein): implicated via orthology, IEA based on CRYAB (Hsa), Cryab (Mmu)
- CG4461 (uncharacterized protein): implicated via orthology, IEA based on CRYAB (Hsa), Cryab (Mmu)
- Hsp22 (Heat shock protein 22): implicated via orthology, IEA based on CRYAB (Hsa), Cryab (Mmu)
- Hsp23 (Heat shock protein 23): implicated via orthology, IEA based on CRYAB (Hsa), Cryab (Mmu)
- Hsp26 (Heat shock protein 26): implicated via orthology, IEA based on CRYAB (Hsa), Cryab (Mmu)
- Hsp67Ba (Heat shock gene 67Ba): implicated via orthology, IEA based on CRYAB (Hsa), Cryab (Mmu)
- Hsp67Bc (Heat shock gene 67Bc): implicated via orthology, IEA based on CRYAB (Hsa), Cryab (Mmu)
- l(2)efl (lethal (2) essential for life): implicated, CEA (P{UASp-Venus-CryAB.R120G}unspecified) PMID:25715399 | implicated via orthology, IEA based on CRYAB (Hsa), Cryab (Mmu)

Identifier: DOID:0080093
Synonyms: alpha-B crystallinopathy; cardioskeletal myopathy, desmin-related, with cataract; desmin-related myopathy, associated with mutation in the CRYAB gene; MFM2; myofibrillar myopathy 2; myofibrillar myopathy, alpha-B crystallin-related
Parent terms: is a cardiomyopathy; is a autosomal dominant disease; is a myofibrillar myopathy; is a cataract
